Organism: Homo sapiens
Source: Harmonizome
Protein domains predicted for gene products based on sequence similarity to known domain signatures

FAM193 family: FAM193A, FAM193B
Transient receptor potential ankyrin 1 channel: TRPA1
GHMP kinase, C-terminal domain: FCSK, GALK1, GALK2, MVD, MVK
1-phosphatidylinositol 4,5-bisphosphate phosphodiesterase beta-1: PLCB1
Rad60/SUMO-like domain: NFATC2IP, SUMO2, SUMO3, SUMO4
Recombination activating protein 2, PHD domain: RAG2
TMPIT-like: TMEM120A, TMEM120B
Neuromodulin (GAP-43), C-terminal: GAP43
Glucose-6-phosphate dehydrogenase: G6PD, H6PD
Two pore domain potassium channel, THIK: KCNK12, KCNK13
Tyrosine hydroxylase, conserved site: TH
Sialidases: NEU1, NEU2, NEU3, NEU4, RELN
Hox9, N-terminal activation domain: HOXA9, HOXB9, HOXC9, HOXD9
Pyridoxal phosphate (active vitamin B6) biosynthesis, pyridoxal kinase: PDXK
Ribosomal protein S5: MRPS5, RPS2
T-complex protein 10 family: CPAP, TCP10L3, TCP10L, TCP10L2
Vacuolar sorting protein 39/Transforming growth factor beta receptor-associated domain 1: TGFBRAP1, VPS39
GTP-binding protein, ribosome biogenesis, YsxC: GTPBP8
Cdk-activating kinase assembly factor MAT1/Tfb3: MNAT1
Uncharacterised protein family UPF0691: PIERCE2, PIERCE1
Tubby, C-terminal: TUB, TULP1, TULP2, TULP3, TULP4
Domain of unknown function DUF4171: HMGXB4
Gap junction alpha-4 protein (Cx37): GJA4
O-phosphoseryl-tRNA(Sec) selenium transferase: SEPSECS
Oligosaccharyl transferase, STT3 subunit: STT3A, STT3B
S-adenosylmethionine synthetase, conserved site: MAT1A, MAT2A
RGS7BP/RGS9BP family: RGS7BP, RGS9BP
Neuregulin 1-related, C-terminal: NRG1, NRG2
Breast cancer anti-estrogen resistance protein 3: BCAR3
DNA repair protein, Rev1: REV1

Collection: InterPro Predicted Protein Domain Annotations
